# Conotruncal heart malformations

Organism: Homo sapiens
Source: Enrichr library Rare Diseases AutoRIF Gene Lists
Set type: genes associated with a disease
Resource: https://amp.pharm.mssm.edu/geneshot/

Genes (60):
- LPA (lipoprotein(a))
- KMT2D (lysine methyltransferase 2D)
- JMJD1C (jumonji domain containing 1C)
- GATA4 (GATA binding protein 4)
- KCNJ4 (potassium inwardly rectifying channel subfamily J member 4)
- TYMS (thymidylate synthetase)
- SHMT1 (serine hydroxymethyltransferase 1)
- MAF (MAF bZIP transcription factor)
- ARC (activity regulated cytoskeleton associated protein)
- PRODH (proline dehydrogenase 1)
- MAPK1 (mitogen-activated protein kinase 1)
- COMT (catechol-O-methyltransferase)
- PTH (parathyroid hormone)
- MTHFD1 (methylenetetrahydrofolate dehydrogenase, cyclohydrolase and formyltetrahydrofolate synthetase 1)
- SRL (sarcalumenin)
- TGFB2 (transforming growth factor beta 2)
- UFD1 (ubiquitin recognition factor in ER associated degradation 1)
- CD4 (CD4 molecule)
- GPI (glucose-6-phosphate isomerase)
- ZFPM2 (zinc finger protein, FOG family member 2)
- GNB1L (G protein subunit beta 1 like)
- TF (transferrin)
- CLTCL1 (clathrin heavy chain like 1)
- DGCR6 (DiGeorge syndrome critical region gene 6)
- RREB1 (ras responsive element binding protein 1)
- GGT2P (gamma-glutamyltransferase 2, pseudogene)
- NOS3 (nitric oxide synthase 3)
- SOX9 (SRY-box transcription factor 9)
- GSTA3 (glutathione S-transferase alpha 3)
- DHFR (dihydrofolate reductase)
- POLE (DNA polymerase epsilon, catalytic subunit)
- MED15 (mediator complex subunit 15)
- SOX10 (SRY-box transcription factor 10)
- SEC24C (SEC24 homolog C, COPII component)
- MTHFR (methylenetetrahydrofolate reductase)
- GATA6 (GATA binding protein 6)
- TBX1 (T-box transcription factor 1)
- CXCR4 (C-X-C motif chemokine receptor 4)
- CHD7 (chromodomain helicase DNA binding protein 7)
- TGFB1 (transforming growth factor beta 1)
- NNMT (nicotinamide N-methyltransferase)
- IQGAP1 (IQ motif containing GTPase activating protein 1)
- GSC (goosecoid homeobox)
- KDM6A (lysine demethylase 6A)
- GAN (gigaxonin)
- SIX1 (SIX homeobox 1)
- NKX2-6 (NK2 homeobox 6)
- ESS2 (ess-2 spliceosome associated protein)
- SHF (Src homology 2 domain containing F)
- SLC22A24 (solute carrier family 22 member 24)
- FRY (FRY microtubule binding protein)
- RIOX2 (ribosomal oxygenase 2)
- LZTR1 (leucine zipper like post translational regulator 1)
- HIC2 (HIC ZBTB transcriptional repressor 2)
- NAT1 (N-acetyltransferase 1)
- KDM7A (lysine demethylase 7A)
- GCLC (glutamate-cysteine ligase catalytic subunit)
- BORA (BORA aurora kinase A activator)
- EYA1 (EYA transcriptional coactivator and phosphatase 1)
- WNT5A (Wnt family member 5A)
